G1 to G0 transition
Danio rerio, ZFIN single-gene phenotypes, by affected structure or process

A cell cycle arrest process that results in arrest during G1 phase, whereupon the cell enters a specialized resting state known as G0 or quiescence.

Identifier: GO:0070314
Synonyms: establishment of cell quiescence; G1/G0 transition
Parent terms: is a cell cycle process
Child terms with annotated genes: G1 to G0 transition involved in cell differentiation (1)
Aspect: biological process

Genes whose perturbation gives this phenotype (3):
- birc5b (baculoviral IAP repeat containing 5b): (disrupted) WT + MO1-birc5b ZDB-PUB-110520-12
- birc5a (baculoviral IAP repeat containing 5a): (disrupted) WT + MO1-birc5a ZDB-PUB-110520-12
- epas1b (endothelial PAS domain protein 1b): (disrupted) WT + MO1-epas1b ZDB-PUB-110520-12

Further genes annotated to more specific terms (1):
- slbp (stem-loop histone mRNA binding protein)
